Organism: Homo sapiens
Source: Enrichr library Rummagene kinases
Set type: gene sets mined from supplementary tables of open-access papers
Resource: https://rummagene.com/

Genes (22):
- SYCP3 (synaptonemal complex protein 3)
- EYA3 (EYA transcriptional coactivator and phosphatase 3)
- TMEM222 (transmembrane protein 222)
- RIMS2 (regulating synaptic membrane exocytosis 2)
- ADRB2 (adrenoceptor beta 2)
- GPR3 (G protein-coupled receptor 3)
- JAK2 (Janus kinase 2)
- MAP3K6 (mitogen-activated protein kinase kinase kinase 6)
- MYBPC1 (myosin binding protein C1)
- AHDC1 (AT-hook DNA binding motif containing 1)
- SLC9A1 (solute carrier family 9 member A1)
- EXT1 (exostosin glycosyltransferase 1)
- WDTC1 (WD and tetratricopeptide repeats 1)
- PTAFR (platelet activating factor receptor)
- MYH10 (myosin heavy chain 10)
- PIP4K2A (phosphatidylinositol-5-phosphate 4-kinase type 2 alpha)
- WASF2 (WASP family member 2)
- FGR (FGR proto-oncogene, Src family tyrosine kinase)
- CHPT1 (choline phosphotransferase 1)
- SLC71A2 (solute carrier family 71 member 2)
- CD164L2 (CD164 molecule like 2)
- SYTL1 (synaptotagmin like 1)

Set: PMC9196905-DataSheet1.xlsx-Table S12-Supplementary Table 12 A Summary Of Genes From Four Methods Fst XP-EHH CLR Θπ In Xiangxi Cattle DCLK3
Study: PMC9196905
